microRNA set: sperm fibrous sheath (GO:0035686)
Species: Mus musculus
Database: miEAA, GO Annotations indirect mature

microRNAs (9):
mmu-miR-122-5p mmu-miR-15a-5p mmu-miR-24-3p mmu-miR-30e-5p mmu-miR-34b-3p mmu-miR-34b-5p mmu-miR-350-3p mmu-miR-449a-3p mmu-miR-541-5p
